Organism: Mus musculus
Source: miEAA, GO Annotations indirect mature

microRNAs (2):
mmu-miR-19b-3p mmu-miR-301b-3p

microRNA set: negative regulation of nervous system process (GO:0031645)
